Relations of Homo sapiens SSC5D in curated interaction databases, through Pathway Commons

SSC5D interacts with BIRC5 (IntAct/BioGRID) [PMID 28514442, 33961781]; BLOC1S2 (IntAct/BioGRID) [PMID 32296183]; CDC42SE2 (BioGRID) [PMID 33961781]; CEP170P1 (IntAct/BioGRID) [PMID 25416956]; DDX39A (BioGRID) [PMID 32393512]; DTNBP1 (IntAct/BioGRID) [PMID 25416956]; EXOC7 (IntAct/BioGRID) [PMID 25416956, 32296183]; GCC2 (IntAct/BioGRID) [PMID 28514442, 33961781]; HAUS1 (IntAct/BioGRID) [PMID 32296183]; KLHL23 (BioGRID) [PMID 33961781]; KRT27 (IntAct/BioGRID) [PMID 32296183]; MED11 (IntAct/BioGRID) [PMID 32296183]; MED21 (IntAct/BioGRID) [PMID 25416956, 32296183]; MED29 (IntAct/BioGRID) [PMID 32296183]; NECAB2 (IntAct/BioGRID) [PMID 25416956, 32296183]; NUP62 (IntAct/BioGRID) [PMID 25416956, 32296183]; PIN1 (IntAct/BioGRID) [PMID 32296183]; PLXDC2 (BioGRID) [PMID 33961781]; RRAS (IntAct/BioGRID) [PMID 28514442]; SDCBP (IntAct/BioGRID) [PMID 32296183]; SEC23IP (IntAct/BioGRID) [PMID 25416956, 32296183]; SKA1 (IntAct/BioGRID) [PMID 32296183]; TCEA2 (IntAct/BioGRID) [PMID 32296183]; TRAF1 (IntAct/BioGRID) [PMID 25416956]; UQCRH (BioGRID) [PMID 33961781].